Organism: Mus musculus
Source: miEAA, MNDR mature

microRNAs (2):
- mmu-miR-199a-3p
- mmu-miR-214-3p

microRNA set: Wounds and Injuries
